Abnormal Epidermis Stratum Corneum Morphology MP:0001240
Mus musculus, Enrichr library MGI Mammalian Phenotype Level 4 2024

Set type: genes associated with a phenotype
Resource: http://www.informatics.jax.org/

Genes (53):
Dmkn, Klf4, Relb, Cyp26b1, Egfr, Bcl11b, Sharpin, Pbk, Rxra, Casp14, Loricrin, Grhl3, Raf1, Cdsn, Lbr, Sgpp1, Ppard, Foxn1, Rarg, Slc9a1, Gja1, Zfp750, Elovl4, Nfkbia, Krt14,
B4galt1, Krt10, Dsc1, Trpv3, Pkp1, CYP4F22, Ppara, Tmprss13, Sdr9c7, Pnpla1, Tmem79, Aloxe3, St14, Prss8, Ptges3, Crh, Sbsn, Alox12b, Abca12, Chuk, Hr, Sfn, Fgfr2, Spink5, Slc27a4,
Elovl3, Gba1, Acer1
